Set: POMC
Species: Homo sapiens
Database: Harmonizome dataset Guide to Pharmacology Protein Ligands of Receptors
Description: proopiomelanocortin. This gene encodes a polypeptide hormone precursor that undergoes extensive, tissue-specific, post-translational processing via cleavage by subtilisin-like enzymes known as prohormone convertases. There are eight potential cleavage sites within the polypeptide precursor and, depending on tissue type and the available convertases, processing may yield as many as ten biologically active peptides involved in diverse cellular functions. The encoded protein is synthesized mainly in corticotroph cells of the anterior pituitary where four cleavage sites are used; adrenocorticotrophin, essential for normal steroidogenesis and the maintenance of normal adrenal weight, and lipotropin beta are the major end products. In other tissues, including the hypothalamus, placenta, and epithelium, all cleavage sites may be used, giving rise to peptides with roles in pain and energy homeostasis, melanocyte stimulation, and immune modulation. These include several distinct melanotropins, lipotropins, and endorphins that are contained within the adrenocorticotrophin and beta-lipotropin peptides. The antimicrobial melanotropin alpha peptide exhibits antibacterial and antifungal activity. Mutations in this gene have been associated with early onset obesity, adrenal insufficiency, and red hair pigmentation. Alternatively spliced transcript variants encoding the same protein have been described. [provided by RefSeq, Nov 2014] (NCBI Entrez Gene Database, 5443)
Link: http://www.guidetopharmacology.org/GRAC/LigandDisplayForward?ligandId=5443
Set type: ligand (protein)
Association: receptor-ligand (protein) associations by expert curation
Measurement: association by literature curation

Genes (8):
MC1R, MC2R, MC3R, MC4R, MC5R, OPRD1, OPRK1, OPRM1
